Myoma
Homo sapiens, Harmonizome dataset DISEASES Text-mining Gene-Disease Association Evidence Scores 2025

Set type: disease
Association: gene-disease associations from automated text-mining of biomedical literature
Measurement: association by text-mining

Genes (169):
GNRH1, PGR, AMH, ESR1, MED12, OXT, CYP19A1, CALD1, HOXA10, MME, HMGA2, SLCO2A1, CEACAM5, CD34, DNAJB7, HOXA11, PRL, FH, TP53, CRP, ESR2, PAEP, KIT, WFDC2, BCL2,
CALB2, IGF1, TGFB3, PCNA, MUC1, AFP, EGF, MAPK8IP1, GNRHR, KRT7, RHCG, BET1L, FN1, PECAM1, TGFB1, WT1, SNRPA1, ANO1, IGFBP1, PXDNL, PXDN, CTNNB1, IL6, INS, ALB,
ZC3H7B, CD68, SHBG, GAPDH, F2, TNF, LDHD, CDKN2A, FGF2, CD99L2, NCAM1, COL4A5, BRCA1, F3, SDC1, SERPINE1, MMP2, ACTB, KRT20, PAX8, CD99, COL4A6, PTEN, BRCA2, RAD51B,
ENO2, WNT4, MMP9, AKT1, CDH1, PTGS2, CXCL8, CASP3, OR14K1, IL1B, PLG, CCND1, LIF, OXTR, ZSCAN12, EPO, LEP, SERPINC1, MUC16, PZP, NUTM2A, CD4, S100A6, GREB1, HOXA13,
SYP, PIK3CA, UNK, GNRH2, CSF3, GPT, EGFR, INSM1, IL1A, COX6C, JAZF1, TIMP1, LRRC39, MTOR, TNRC6B, COMT, BAX, IL11, MSTN, PIK3CG, MEN1, PTPRC, PIK3CB, PIK3CD, TSC2,
CD8A, FSHR, CCL2, MMP1, LRTOMT, HOOK2, CELF4, NAPSA, HSD17B2, STS, POMC, FUS, SST, HIF1A, ENG, IL10, KLF9, CHGA, FGF7, IGF2, MYOG, KRAS, RB1, GDF3, VWF,
NKX2-1, ITGB3, KDM6A, ERBB2, CSH1, ALK, AKAP13, KISS1, UCHL1, MMP24OS, EPOR, FLT1, JUN, MMP7, CSH2, YWHAE, BHLHE22, FGF20, FGF9
